gingival fibromatosis 1
Caenorhabditis elegans, Alliance of Genome Resources disease annotations

A gingival fibromatosis that has material basis in heterozygous mutation in the SOS1 gene on chromosome 2p22.

Identifier: DOID:0070771
Synonyms: GGF1; GINGF; GINGF1; gingival fibromatosis, type 1; hereditary gingival fibromatosis 1; HGF
Parent terms: is a autosomal dominant disease; is a gingival fibromatosis
Evidence codes: IEA electronic annotation

Associated genes (1):
- sos-1 (Son of sevenless homolog): implicated via orthology, IEA based on SOS1 (Hsa)
